# cellular response to organonitrogen compound

Organism: Homo sapiens
Source: Harmonizome dataset GO Biological Process Annotations 2023
Set type: biological process
Association: gene-biological process associations from curated gene annotations
Measurement: association by literature curation

Any process that results in a change in state or activity of a cell (in terms of movement, secretion, enzyme production, gene expression, etc.) as a result of an organonitrogen stimulus. An organonitrogen compound is formally a compound containing at least one carbon-nitrogen bond. (Gene Ontology, GO_0071417)

Genes (106):
AANAT, ACTB, AHR, AKAP6, AKAP9, AOC1, AQP1, AQP8, AQP9, ATP2B4, BRCA1, CAPN2, CDH1, CFTR, CIB2, CLU, CPEB1, CPEB3, CPEB4, CRHBP, CTNNA1, CTNNB1, DEFB124, DHX8, DIAPH1,
DMTN, EGR1, EZR, FOLR1, GABRB1, GABRB2, GABRB3, GABRG2, GLRA1, GLRA2, GOLPH3, HCN1, HCN2, HCN3, HCN4, HSP90B1, HTR1B, IGFBP5, INPP5K, IPO5, JUP, KCNE1, KCNQ1, LAMTOR1, LAMTOR2,
LAMTOR3, LAMTOR4, LAMTOR5, LARP1, LARS1, MAPK13, MEF2C, MTOR, NEURL1, NR1H4, NSMF, P2RX3, P2RX4, P2RX7, P2RY1, P2RY11, P2RY12, P2RY2, P2RY4, P2RY6, PDE2A, PDE3A, PDXP, PKD2, RAP1A,
RAP1B, RAP1BL, RAPGEF1, RAPGEF2, RAPGEF3, RELA, ROCK2, RPTOR, RRAGA, RRAGB, RRAGC, RRAGD, RYR3, SESN2, SFRP1, SH3BP4, SHMT1, SLC26A3, SLC26A6, SLC38A9, SLC5A5, SLIT2, SOX9, SPAAR, SSH1,
TAF1, TRPV1, TSHR, WT1, XBP1, ZFP36L1

Link: http://amigo.geneontology.org/amigo/term/GO_0071417
